Organism: Rattus norvegicus
Source: Rat Genome Database disease ontology annotations
Evidence codes: ISO sequence orthology

Genes annotated directly (1):
- Rp9 (RP9, pre-mRNA splicing factor): ISO from CTD; ISO from OMIM; ISO from ClinVar PMID:12032732

Disease: retinitis pigmentosa 9
A retinitis pigmentosa that has material basis in mutation in the RP9 gene on chromosome 7p14.
Identifier: DOID:0110387
Synonyms: RP9; RP9-RELATED CONDITION
Parent terms: is a autosomal dominant disease; is a retinitis pigmentosa
